# PD089883

Organism: Homo sapiens
Source: Probes & Drugs

Targets (4):
- DRD1 (dopamine receptor D1): biochemical pActivity 5.82
- DRD2 (dopamine receptor D2): cellular pActivity 6.33
- DRD3 (dopamine receptor D3): cellular pActivity 6.32
- DRD4 (dopamine receptor D4): cellular pActivity 8.47
